Relations of Homo sapiens NOMO1 in curated interaction databases, through Pathway Commons

NOMO1 interacts with ACP3 (BioGRID) [PMID 28675297]; AGPAT3 (IntAct/BioGRID) [PMID 27173435]; ALPP (BioGRID) [PMID 33961781]; APLNR (BioGRID) [PMID 33961781]; APOD (BioGRID) [PMID 33961781]; AQP3 (BioGRID) [PMID 33961781]; ARAF (BioGRID) [PMID 36736316]; ARL15 (IntAct/BioGRID) [PMID 27173435]; ASIC4 (BioGRID) [PMID 33961781]; ASPH (BioGRID) [PMID 33961781]; ATF7IP (BIND/IntAct/HPRD) [PMID 15231748]; ATP1B3 (BioGRID) [PMID 33961781]; ATP1B4 (BioGRID) [PMID 33961781]; ATP2A1 (BioGRID) [PMID 33961781]; ATP2A3 (BioGRID) [PMID 33961781]; ATRX (IntAct/BioGRID) [PMID 30021884]; B3GNT3 (BioGRID) [PMID 33961781]; BAG6 (IntAct/BioGRID/HPRD) [PMID 16169070]; BIRC3 (BioGRID) [PMID 30948266]; BRAF (BioGRID) [PMID 36736316]; BRICD5 (BioGRID) [PMID 33961781]; BTNL2 (BioGRID) [PMID 33961781]; CALR3 (BioGRID) [PMID 33961781, 34079125]; CBLN4 (BioGRID) [PMID 33961781]; CCDC47 (BioGRID) [PMID 35271311].
NOMO1 interacts with CD1B (BioGRID) [PMID 33961781]; CD79A (BioGRID) [PMID 33961781]; CD96 (IntAct/BioGRID) [PMID 28514442, 33961781]; CDHR4 (BioGRID) [PMID 33961781]; CDK2 (BioGRID) [PMID 21319273]; CEACAM8 (BioGRID) [PMID 33961781]; CFTR (IntAct) [PMID 26618866]; CHRNA4 (BioGRID) [PMID 33961781]; CHRNB2 (BioGRID) [PMID 33961781]; CLEC16A (BioGRID) [PMID 36538041]; CSNK2B (BioGRID) [PMID 33961781]; CST9L (BioGRID) [PMID 33961781]; CTSL (BioGRID) [PMID 34709727]; CUL3 (BioGRID) [PMID 35563538]; CX3CL1 (BioGRID) [PMID 33961781]; CYTH4 (IntAct/BioGRID) [PMID 30021884]; DKKL1 (BioGRID) [PMID 33961781]; DLG4 (IntAct/BioGRID) [PMID 21653829]; DNAJA3 (BioGRID) [PMID 35271311]; DNAJB9 (BioGRID) [PMID 33961781]; DNAJC10 (BioGRID) [PMID 33957083]; DNAJC30 (BioGRID) [PMID 33957083]; DPEP2 (BioGRID) [PMID 33961781]; ECT2 (BioGRID) [PMID 22990118]; EFNA2 (BioGRID) [PMID 33961781].
NOMO1 interacts with ELSPBP1 (BioGRID) [PMID 33961781]; EMC1 (BioGRID) [PMID 33961781]; ENPP7 (BioGRID) [PMID 33961781]; ENTPD2 (BioGRID) [PMID 33961781]; EPHA2 (IntAct/BioGRID) [PMID 30021884]; ESR1 (IntAct/BioGRID) [PMID 31527615]; ESR2 (BioGRID) [PMID 29509190]; EWSR1 (BioGRID) [PMID 24999758]; EXOSC10 (BIND/IntAct/BioGRID/HPRD) [PMID 15231747]; F2RL1 (BioGRID) [PMID 33961781]; FBXO2 (BioGRID) [PMID 33961781]; FBXO6 (IntAct/BioGRID) [PMID 22268729, 30833792, 33961781]; FGD5 (BioGRID) [PMID 33762435]; FPR1 (BioGRID) [PMID 33961781]; FPR2 (IntAct/BioGRID) [PMID 28514442, 33961781]; FUT8 (BioGRID) [PMID 33961781]; GAA (BioGRID) [PMID 33961781]; GGH (BioGRID) [PMID 33961781]; GINM1 (BioGRID) [PMID 33961781]; GPR182 (BioGRID) [PMID 33961781]; GPR45 (BioGRID) [PMID 33961781]; GXYLT1 (BioGRID) [PMID 33961781]; HDDC3 (BioGRID) [PMID 33961781]; HLA-DPB1 (BioGRID) [PMID 33961781]; HLA-DQB1 (BioGRID) [PMID 33961781].
NOMO1 interacts with HLA-DRB1 (BioGRID) [PMID 33961781]; HPN (BioGRID) [PMID 33961781]; HS2ST1 (BioGRID) [PMID 33961781]; HSCB (IntAct/BioGRID) [PMID 28380382]; HSPA5 (BioGRID) [PMID 33957083]; HTR3A (BioGRID) [PMID 33961781]; HTR3C (BioGRID) [PMID 33961781]; IDS (BioGRID) [PMID 33961781]; IGLL5 (BioGRID) [PMID 33961781]; IL5RA (BioGRID) [PMID 33961781]; ILF3 (BioGRID) [PMID 22939629]; JUN (IntAct) [PMID 25609649]; KIAA1549 (BioGRID) [PMID 36736316]; KLK15 (BioGRID) [PMID 33961781]; LAMP2 (BioGRID) [PMID 33961781]; LCN9 (BioGRID) [PMID 33961781]; LIPG (BioGRID) [PMID 33961781]; LLCFC1 (BioGRID) [PMID 33961781]; LRRK2 (IntAct) [PMID 31046837]; LY86 (BioGRID) [PMID 33961781]; LYZL2 (BioGRID) [PMID 33961781]; MAGEA8 (BioGRID) [PMID 33961781]; METTL9 (IntAct/BioGRID) [PMID 27173435]; MFAP4 (BioGRID) [PMID 33961781]; MLC1 (BioGRID) [PMID 33961781].
NOMO1 interacts with MROH2A (IntAct/BioGRID) [PMID 30021884]; MRPL42 (BioGRID) [PMID 33961781]; MYO9B (IntAct/BioGRID) [PMID 30021884]; NAAA (BioGRID) [PMID 33961781]; NAXD (BioGRID) [PMID 33961781]; NCEH1 (BioGRID) [PMID 33961781]; NCLN (IntAct/BioGRID/HPRD) [PMID 15257293, 27173435, 32820719, 33961781, 35271311]; NOMO3 (BioGRID) [PMID 33961781, 35271311]; NTNG1 (BioGRID) [PMID 33961781]; NTRK1 (BioGRID) [PMID 25921289]; P2RX2 (BioGRID) [PMID 33961781]; P2RY2 (BioGRID) [PMID 33961781]; P2RY6 (IntAct) [PMID 30833792]; PCDHGA9 (BioGRID) [PMID 33961781]; PDGFRA (BioGRID) [PMID 33961781]; PLA2G12B (BioGRID) [PMID 33961781]; PLEC (BioGRID) [PMID 22939629]; PRG2 (BioGRID) [PMID 33961781]; PRPF40A (BioGRID) [PMID 35271311]; PSCA (BioGRID) [PMID 33961781]; PTH2R (BioGRID) [PMID 33961781]; PTPRM (BioGRID) [PMID 28675297]; PTPRO (BioGRID) [PMID 27432908, 28675297]; PTPRU (BioGRID) [PMID 28675297]; RAF1 (BioGRID) [PMID 36736316].
NOMO1 interacts with RAMP2 (BioGRID) [PMID 33961781]; RNF149 (BioGRID) [PMID 33961781]; RNF40 (BioGRID) [PMID 35271311]; RPN1 (BioGRID) [PMID 26344197]; SCAP (BioGRID) [PMID 33961781]; SERINC1 (IntAct/BioGRID) [PMID 27173435]; SERPINC1 (BioGRID) [PMID 33961781]; SFTPC (BioGRID) [PMID 33961781]; SGCZ (BioGRID) [PMID 33961781]; SHBG (BIND/BioGRID/HPRD) [PMID 15862967]; SLC18A1 (BioGRID) [PMID 33961781]; SLC18A2 (BioGRID) [PMID 33961781]; SLC22A8 (BioGRID) [PMID 33961781]; SLC2A9 (BioGRID) [PMID 33961781]; SLC39A12 (BioGRID) [PMID 33961781]; SLC6A15 (BioGRID) [PMID 33961781]; SLURP1 (BioGRID) [PMID 33961781]; SMURF2 (IntAct) [PMID 18157088]; SPCS3 (BioGRID) [PMID 33961781]; ST14 (BioGRID) [PMID 33961781]; ST3GAL5 (BioGRID) [PMID 33961781]; ST8SIA4 (BioGRID) [PMID 33961781]; ST8SIA5 (BioGRID) [PMID 33961781]; STAT1 (BioGRID) [PMID 21988832]; STIP1 (BioGRID) [PMID 33239621].
NOMO1 interacts with SYNE3 (BioGRID) [PMID 34079125]; TGOLN2 (BioGRID) [PMID 35696571]; TIMM10 (BioGRID) [PMID 22939629]; TM2D3 (BioGRID) [PMID 33961781]; TMCO1 (BioGRID) [PMID 32820719]; TMEM106A (BioGRID) [PMID 33961781]; TMEM120A (IntAct/BioGRID) [PMID 27173435]; TMEM120B (IntAct/BioGRID) [PMID 27173435]; TMEM25 (BioGRID) [PMID 33961781]; TMEM41B (BioGRID) [PMID 30352685]; TMEM87A (BioGRID) [PMID 33961781]; TMPRSS13 (BioGRID) [PMID 33961781]; TNF (BioGRID) [PMID 33961781]; TNFSF10 (BioGRID) [PMID 33961781]; TOM1L1 (IntAct/BioGRID/HPRD) [PMID 16169070]; TP53 (BioGRID) [PMID 32807901]; TPCN2 (IntAct/BioGRID) [PMID 28514442, 33961781]; TRGV3 (BioGRID) [PMID 33961781]; TRIM55 (BioGRID) [PMID 18157088]; TRIM63 (IntAct/BioGRID) [PMID 18157088]; TSHR (BioGRID) [PMID 33961781]; UBQLN4 (IntAct/BioGRID/HPRD) [PMID 16713569]; UNC93B1 (IntAct) [PMID 30833792]; UPF2 (BioGRID) [PMID 15231747]; UPF3B (IntAct/BioGRID) [PMID 30021884].
NOMO1 interacts with VAPA (BioGRID) [PMID 34079125]; VIPR1 (BioGRID) [PMID 33961781]; VIPR2 (BioGRID) [PMID 33961781]; VIRMA (BioGRID) [PMID 29507755]; WIF1 (BioGRID) [PMID 33961781]; ZNF492 (IntAct/BioGRID) [PMID 30021884]; ZNF598 (BioGRID) [PMID 28685749]; ZPBP2 (BioGRID) [PMID 33961781]; ZRANB1 (BioGRID) [PMID 35944360].
NOMO1 is in a complex with NCLN (IntAct) [PMID 14681455, 32820719, 36261522]; TMEM147 (IntAct) [PMID 14681455, 32820719, 36261522].